Organism: Macaca mulatta
Source: Gene Ontology annotations
Aspect: biological process
Evidence codes: IBA biological aspect of ancestor; IEA electronic annotation; ISS sequence or structural similarity

Genes annotated directly (3):
- PEX2 (peroxisomal biogenesis factor 2): involved in, IBA; IEA
- CYP4F11 (cytochrome P450 family 4 subfamily F member 11): involved in, ISS
- ACOX1 (acyl-CoA oxidase 1): involved in, IBA; IEA

Genes annotated directly: involved in, IEA (6):
ABCD2, SLC27A5, ABCD3, ACSBG1, ACAA1, ABCD1

Genes annotated directly: involved in, IBA (4):
- ACOT6 (acyl-CoA thioesterase 6)
- ACOX2 (acyl-CoA oxidase 2)
- ACSL1 (acyl-CoA synthetase long chain family member 1)
- ACSL6 (acyl-CoA synthetase long chain family member 6)

Further genes annotated to more specific terms (15):
- ELOVL2 (ELOVL fatty acid elongase 2)
- ELOVL6 (ELOVL fatty acid elongase 6)
- MED8 (mediator complex subunit 8)
- ELOVL7 (ELOVL fatty acid elongase 7)
- HACD1 (3-hydroxyacyl-CoA dehydratase 1)
- ABCD4 (ATP binding cassette subfamily D member 4)
- ELOVL1 (ELOVL fatty acid elongase 1)
- TECR (trans-2,3-enoyl-CoA reductase)
- ELOVL4 (ELOVL fatty acid elongase 4)
- TECRL (trans-2,3-enoyl-CoA reductase like)
- HACD3 (3-hydroxyacyl-CoA dehydratase 3)
- HACD2 (3-hydroxyacyl-CoA dehydratase 2)
- HACD4 (3-hydroxyacyl-CoA dehydratase 4)
- ELOVL5 (ELOVL fatty acid elongase 5)
- ELOVL3 (ELOVL fatty acid elongase 3)

GO term: very long-chain fatty acid metabolic process
The chemical reactions and pathways involving a very long-chain fatty acid. A very long-chain fatty acid has an aliphatic tail containing more than 22 carbons.
Identifier: GO:0000038
Synonyms: very long chain fatty acid metabolic process; very-long-chain fatty acid metabolic process; very-long-chain fatty acid metabolism
Parent terms: is a fatty acid metabolic process
Child terms with annotated genes: very long-chain fatty acid catabolic process (5); very long-chain fatty acid biosynthetic process (14)
